Organism: Homo sapiens
Source: Enrichr library PFOCR Pathways 2023
Set type: genes read from a pathway figure of a published paper
Resource: https://pfocr.wikipathways.org/

Genes (9):
IRAK1 IRAK4 IRF3 IRF7 MYD88 TBK1 TLR8 TRAF3 TRAF6

Set: PMC7169063 F1
Study: PMC7169063
